Gene set: TG(16:0/22:4(7Z,10Z,13Z,16Z)/22:4(7Z,10Z,13Z,16Z))
Species: Homo sapiens
Database: Harmonizome dataset HMDB Metabolites of Enzymes
Link: http://www.hmdb.ca/metabolites/HMDB44436
Set type: metabolite
Association: protein-metabolite associations by manual literature curation
Measurement: association by literature curation

Genes (34):
APOA1, APOA4, APOA5, APOB, APOC3, APOE, CD36, CEL, CES1, CETP, CPT1A, CPT1B, CPT2, DGAT1, DGAT2, LIPA, LIPC, LIPE, LIPF, LIPG, LPL, MGLL, MOGAT1, MOGAT2, MOGAT3,
MTTP, P4HB, PLB1, PNLIP, PNLIPRP1, PNLIPRP2, PNPLA3, PNPLA4, SLC27A1
